# 3'-end pre-mRNA processing pathway

Organism: Rattus norvegicus
Source: Rat Genome Database Pathway Ontology annotations
Evidence codes: ISO sequence orthology

The 3'-end processing of pre-mRNA is intimately coupled to pol II transcription termination, splicing, mRNA transport and translation.

Genes annotated directly (22):
- Clp1 (cleavage factor polyribonucleotide kinase subunit 1): ISO PMID:21957020; ISO PMID:24243805
- Cpsf1 (cleavage and polyadenylation specific factor 1): ISO PMID:21957020; ISO PMID:24243805
- Cpsf2 (cleavage and polyadenylation specific factor 2): ISO PMID:21957020; ISO PMID:24243805
- Cpsf3 (cleavage and polyadenylation specific factor 3): ISO PMID:21957020; ISO PMID:24243805
- Cpsf4 (cleavage and polyadenylation specific factor 4): ISO PMID:21957020
- Cpsf6 (cleavage and polyadenylation specific factor 6): ISO PMID:21957020; ISO PMID:24243805
- Cpsf7 (cleavage and polyadenylation specific factor 7): ISO PMID:21957020; ISO PMID:24243805
- Cstf1 (cleavage stimulation factor subunit 1): ISO PMID:21957020; ISO PMID:24243805
- Cstf2 (cleavage stimulation factor subunit 2): ISO PMID:21957020; ISO PMID:24243805
- Cstf2t (cleavage stimulation factor subunit 2, tau variant): ISO PMID:21957020; ISO PMID:24243805
- Cstf3 (cleavage stimulation factor subunit 3): ISO PMID:21957020; ISO PMID:24243805
- Dxo (decapping exoribonuclease): ISO PMID:21957020
- Fip1l1 (factor interacting with PAPOLA and CPSF1): ISO PMID:21957020; ISO PMID:24243805
- Nudt21 (nudix hydrolase 21): ISO PMID:21957020; ISO PMID:24243805
- Pabpn1 (poly(A) binding protein, nuclear 1): ISO PMID:24243805
- Papola (poly (A) polymerase alpha): ISO PMID:24243805
- Papolb (poly(A) polymerase beta): ISO PMID:24243805
- Papolg (poly(A) polymerase gamma): ISO PMID:24243805
- Pcf11 (PCF11 cleavage and polyadenylation factor subunit): ISO PMID:21957020; ISO PMID:24243805
- Sympk (symplekin scaffold protein): ISO PMID:21957020; ISO PMID:24243805
- Wdr33 (WD repeat domain 33): ISO PMID:21957020; ISO PMID:24243805
- Xrn2 (5'-3' exoribonuclease 2): ISO PMID:21957020

Identifier: PW:0001579
Parent terms: is a mRNA maturation pathway
